Organism: Homo sapiens
Source: Probes & Drugs

Targets (4):
- ALDH1A1 (aldehyde dehydrogenase 1 family member A1): biochemical pActivity 4.4
- FFP: biochemical pActivity 4.55
- MAPT (microtubule associated protein tau): biochemical pActivity 4.85
- RECQL (RecQ like helicase): biochemical pActivity 4.5

Compound: PD165962
